ltbp2
Homo sapiens, Harmonizome dataset GeneRIF Biological Term Annotations

latent transforming growth factor beta binding protein 2. The protein encoded by this gene belongs to the family of latent transforming growth factor (TGF)-beta binding proteins (LTBP), which are extracellular matrix proteins with multi-domain structure. This protein is the largest member of the LTBP family possessing unique regions and with most similarity to the fibrillins. It has thus been suggested that it may have multiple functions: as a member of the TGF-beta latent complex, as a structural component of microfibrils, and a role in cell adhesion. [provided by RefSeq, Jul 2008] (NCBI Entrez Gene Database, 4053)

Set type: biological term
Association: gene-biological term associations from literature-supported statements describing functions of genes
Measurement: association by literature curation

Genes (8):
- CYP1B1 (cytochrome P450 family 1 subfamily B member 1)
- ELN (elastin)
- FBLN5 (fibulin 5)
- FBN1 (fibrillin 1)
- LTBP1 (latent transforming growth factor beta binding protein 1)
- LTBP2 (latent transforming growth factor beta binding protein 2)
- MYOC (myocilin)
- SPP1 (secreted phosphoprotein 1)
